Organism: Homo sapiens
Source: MSigDB 2026.2.Hs, GO biological process

Members (5):
- ATG16L1 (autophagy related 16 like 1)
- ATG7 (autophagy related 7)
- GPLD1 (glycosylphosphatidylinositol specific phospholipase D1)
- IRGM (immunity related GTPase M)
- LCMT1 (leucine carboxyl methyltransferase 1)

Gene set: GOBP_C_TERMINAL_PROTEIN_AMINO_ACID_MODIFICATION
C-terminal protein amino acid modification
Exact source: GO:0018410
